# mucopolysaccharidosis IX

Organism: Danio rerio
Source: Alliance of Genome Resources disease annotations
Evidence codes: IEA electronic annotation

A mucopolysaccharidosis characterized by a deficiency in hyaluronidase.

Associated genes (1):
- hyal1 (hyaluronidase 1): implicated via orthology, IEA based on HYAL1 (Hsa), Hyal1 (Mmu)

Identifier: DOID:0050809
Synonyms: DEFICIENCY OF HYALURONOGLUCOSAMINIDASE; hyaluronidase deficiency; MPS9; MPS IX; mucopolysaccharidosis type IX
Parent terms: is a mucopolysaccharidosis
